cataract 17 multiple types
Homo sapiens, Rat Genome Database disease ontology annotations

A cataract that has material basis in heterozygous or homozygous mutation in the beta-B1 crystallin gene (CRYBB1) on chromosome 22q12.

Identifier: DOID:0110270
Synonyms: CATARACT 17; CATARACT 17, MULTIPLE TYPES, WITH OR WITHOUT MICROCORNEA; Cataract, Congenital Nuclear, Autosomal Recessive 3; CATCN3; CRYBB1-RELATED DISORDER; CTRCT17
Parent terms: is a autosomal dominant disease; is a autosomal recessive disease; is a cataract; is a Hereditary Eye Diseases
Evidence codes: EXP inferred from experiment; IAGP association of genotype and phenotype

Genes annotated directly (1):
- CRYBB1 (crystallin beta B1): EXP from CTD; IAGP from OMIM; IAGP from ClinVar PMID:28492532
